RNA polymerase II C-terminal domain phosphoserine binding
Bos taurus, Gene Ontology annotations

Binding to phosphorylated serine residues in the C-terminal domain of RNA polymerase II.

Identifier: GO:1990269
Synonyms: RNA Pol II C-terminal domain phosphoserine binding; RNAP II C-terminal domain phosphoserine binding
Parent terms: is a phosphoserine residue binding; is a RNA polymerase II C-terminal domain binding
Aspect: molecular function
Evidence codes: IBA biological aspect of ancestor; IEA electronic annotation

Genes annotated directly (3):
- PCIF1 (phosphorylated CTD interacting factor 1): enables, IEA
- SCAF4 (SR-related CTD associated factor 4): enables, IBA; IEA
- SCAF8 (SR-related CTD associated factor 8): enables, IEA
